microRNA set: positive regulation of B cell chemotaxis (GO:2000538)
Species: Homo sapiens
Database: miEAA, GO Annotations indirect mature

microRNAs (11):
- hsa-miR-23b-3p
- hsa-miR-335-5p
- hsa-miR-3665
- hsa-miR-4514
- hsa-miR-4692
- hsa-miR-4736
- hsa-miR-517a-3p
- hsa-miR-517c-3p
- hsa-miR-6808-5p
- hsa-miR-6893-5p
- hsa-miR-940
